Organism: Mus musculus
Source: MSigDB 2026.2.Mm, GO biological process

Members (22):
Adi1, Ahcy, Ahcyl1, Ahcyl2, Amd1, Amd2, Apip, Bhmt2, Enoph1, Gamt, Gnmt, Hnmt, Mat1a, Mat2a, Mat2b, Mettl16, Mri1, Mtap, Mthfr, Mtrr, Pcmt1, Pemt

Set: GOBP_S_ADENOSYLMETHIONINE_METABOLIC_PROCESS
S-adenosylmethionine metabolic process
Exact source: GO:0046500
